Organism: Drosophila melanogaster
Source: FlyEnrichr library GO Biological Process 2018
Set type: genes annotated to a Gene Ontology biological process

Genes (9):
Pde1c, pn, Ac3, Ac78C, CG43373, Pde11, rut, Ac13E, Pde8

Set: cAMP metabolic process (GO:0046058)
